Organism: Canis lupus familiaris
Source: Gene Ontology annotations
Aspect: biological process
Evidence codes: IBA biological aspect of ancestor; IEA electronic annotation

Genes annotated directly (1):
- RANBP2 (RAN binding protein 2): involved in, IBA; IEA

Genes annotated directly: involved in, IEA (11):
- LSG1
- TNPO3 (transportin 3)
- CHADL (chondroadherin like)
- NEMF
- RITA1 (RBPJ interacting and tubulin associated 1)
- TPR
- EIF4ENIF1
- ATXN1 (ataxin 1)
- LZTS2 (leucine zipper tumor suppressor 2)
- IPO13 (importin 13)
- MALT1 (MALT1 paracaspase)

Further genes annotated to more specific terms (96):
A0A8I3MJX0, A0A8I3MWH0, A0A8I3N0Z8, A0A8I3N669, A0A8I3NQX9, A0A8I3PA33, A0A8I3PC57, A0A8I3PLD1, A0A8I3PQH9, A0A8I3Q3D9, A0A8I3Q5X1, A0A8I3S5C9, ALKBH5, ALYREF, BUD23, C12orf50, CALR, CCHCR1, CHTOP, CSE1L, DDX25, DDX39A, DDX39B, DESI1, EIF4A3,
EIF6, ENY2, FYTTD1, GLE1, HNRNPA2B1, IWS1, LOC100688271, LOC102153616, LOC119867725, LOC119868495, LOC492024, LOC611908, LTV1, MCM3AP, MDN1, NCBP1, NCBP2L, NCBP3, NMD3, NOL6, NOP9, NPM1, NUP107, NUP133, NUP153,
NUP155, NUP160, NUP188, NUP214, NUP42, NUP62, NUP62CL, NUP85, NUP88, NUP93, NUP98, NXF1, NXT2, PCID2, PHAX, POLDIP3, POM121C, RAN, RANBP17, RANBP3, RANBP3L, RBM15B, RBM33, RBM8A, SARNP,
SDAD1, SEM1, SMURF1, SRSF3, SSB, STRADA, STRADB, TGFB1, THOC1, THOC2, THOC3, THOC5, THOC6, THOC7, XPO1, XPO4, XPO5, XPO6, XPO7, XPOT, ZC3H11A

GO term: nuclear export
The directed movement of substances out of the nucleus.
Identifier: GO:0051168
Synonyms: export from nucleus; nucleus export; substance nuclear export
Parent terms: is a nucleocytoplasmic transport
Child terms with annotated genes: ribosomal subunit export from nucleus (18); RNA export from nucleus (69); protein export from nucleus (21)
